Dyskeratosis congenita ORPHA:1775
Homo sapiens, Enrichr library Orphanet Augmented 2021

Set type: genes associated with a disease
Resource: http://www.orphadata.org/

Genes (111):
- PDCD2L (programmed cell death 2 like)
- USP39 (ubiquitin specific peptidase 39)
- NOP2 (NOP2 nucleolar protein)
- NOB1 (NIN1 (RPN12) binding protein 1 homolog)
- ALYREF (Aly/REF export factor)
- FEN1 (flap structure-specific endonuclease 1)
- IPO4 (importin 4)
- ILF2 (interleukin enhancer binding factor 2)
- PCNA (proliferating cell nuclear antigen)
- EXOSC5 (exosome component 5)
- USB1 (U6 snRNA biogenesis phosphodiesterase 1)
- DTYMK (deoxythymidylate kinase)
- TACC3 (transforming acidic coiled-coil containing protein 3)
- MTFP1 (mitochondrial fission process 1)
- AATF (apoptosis antagonizing transcription factor)
- DDX39A (DExD-box helicase 39A)
- BORA (BORA aurora kinase A activator)
- RFC2 (replication factor C subunit 2)
- TOE1 (target of EGR1, exonuclease)
- ASF1B (anti-silencing function 1B histone chaperone)
- SNRPD2 (small nuclear ribonucleoprotein D2 polypeptide)
- EIF3I (eukaryotic translation initiation factor 3 subunit I)
- MRPL11 (mitochondrial ribosomal protein L11)
- SHMT2 (serine hydroxymethyltransferase 2)
- C19orf48P (chromosome 19 open reading frame 48, pseudogene)
- EIF3D (eukaryotic translation initiation factor 3 subunit D)
- MRPL9 (mitochondrial ribosomal protein L9)
- SNRPA (small nuclear ribonucleoprotein polypeptide A)
- HSD17B10 (hydroxysteroid 17-beta dehydrogenase 10)
- PPP1CA (protein phosphatase 1 catalytic subunit alpha)
- MAGOH (mago homolog, exon junction complex subunit)
- CDCA4 (cell division cycle associated 4)
- WRAP53 (WD repeat containing antisense to TP53)
- TRAIP (TRAF interacting protein)
- SNRNP40 (small nuclear ribonucleoprotein U5 subunit 40)
- CSTF2 (cleavage stimulation factor subunit 2)
- DPH2 (diphthamide biosynthesis 2)
- NR2C2AP (nuclear receptor 2C2 associated protein)
- BCL2L12 (BCL2 like 12)
- PTTG1 (PTTG1 regulator of sister chromatid separation, securin)
- NOP10 (NOP10 ribonucleoprotein)
- FASTKD4 (FASTK mitochondrial RNA regulator 4)
- TERC (telomerase RNA component)
- FANCG (FA complementation group G)
- CTC1 (CST telomere replication complex component 1)
- POLD1 (DNA polymerase delta 1, catalytic subunit)
- MCM3 (minichromosome maintenance complex component 3)
- WDR4 (WDR4 tRNA N7-guanosine methyltransferase non-catalytic subunit)
- TWNK (twinkle mtDNA helicase)
- RRP9 (ribosomal RNA processing 9, U3 small nucleolar RNA binding protein)
- FBL (fibrillarin rRNA 2'-O-methyltransferase)
- C1QBP (complement C1q binding protein)
- XRCC6 (X-ray repair cross complementing 6)
- SF3A3 (splicing factor 3a subunit 3)
- EIF4A3 (eukaryotic translation initiation factor 4A3)
- WDR46 (WD repeat domain 46)
- NUP62 (nucleoporin 62)
- NOP56 (NOP56 ribonucleoprotein)
- PPIH (peptidylprolyl isomerase H)
- PRPF4 (pre-mRNA splicing tri-snRNP complex factor PRPF4)
- HMBS (hydroxymethylbilane synthase)
- BOLA2B (bolA family member 2B)
- RTEL1 (regulator of telomere elongation helicase 1)
- NOP16 (NOP16 nucleolar protein)
- BYSL (bystin like)
- PRELID1 (PRELI domain containing 1)
- PARN (poly(A)-specific ribonuclease)
- MTFR2 (mitochondrial fission regulator 2)
- NIP7 (nucleolar pre-rRNA processing protein NIP7)
- LRR1 (leucine rich repeat protein 1)
- PPM1G (protein phosphatase, Mg2+/Mn2+ dependent 1G)
- RPS2 (ribosomal protein S2)
- TARBP2 (TARBP2 subunit of RISC loading complex)
- ACTL6A (actin like 6A)
- KIF22 (kinesin family member 22)
- THOC6 (THO complex subunit 6)
- RNASEH2A (ribonuclease H2 subunit A)
- TINF2 (TERF1 interacting nuclear factor 2)
- NPM3 (nucleophosmin/nucleoplasmin 3)
- TERT (telomerase reverse transcriptase)
- PA2G4 (proliferation-associated 2G4)
- NPM1 (nucleophosmin 1)
- CCDC86 (coiled-coil domain containing 86)
- RCC1 (regulator of chromosome condensation 1)
- EFTUD2 (elongation factor Tu GTP binding domain containing 2)
- MCM7 (minichromosome maintenance complex component 7)
- CDC123 (cell division cycle 123)
- PFN1 (profilin 1)
- POC1A (POC1 centriolar protein A)
- LSM2 (LSM2 homolog, U6 small nuclear RNA and mRNA degradation associated)
- RPS3 (ribosomal protein S3)
- SNRPC (small nuclear ribonucleoprotein polypeptide C)
- SAAL1 (serum amyloid A like 1)
- MCM5 (minichromosome maintenance complex component 5)
- SUV39H1 (SUV39H1 histone lysine methyltransferase)
- RACK1 (receptor for activated C kinase 1)
- DCTPP1 (dCTP pyrophosphatase 1)
- DDX28 (DEAD-box helicase 28)
- KARS1 (lysyl-tRNA synthetase 1)
- DCPS (decapping enzyme, scavenger)
- H2AZ1 (H2A.Z variant histone 1)
- NOC4L (nucleolar complex associated 4 homolog)
- PES1 (pescadillo ribosomal biogenesis factor 1)
- SNRPB (small nuclear ribonucleoprotein polypeptides B and B1)
- LYAR (Ly1 antibody reactive)
- CCDC137 (coiled-coil domain containing 137)
- EIF5A (eukaryotic translation initiation factor 5A)
- NHP2 (NHP2 ribonucleoprotein)
- DKC1 (dyskerin pseudouridine synthase 1)
- NXT1 (nuclear transport factor 2 like export factor 1)
- APRT (adenine phosphoribosyltransferase)
